NCK-AS1
Homo sapiens, LncTarD

Negatively regulated targets (1):
- MIR137 (microRNA 137): Osteosarcoma, sponge, cell proliferation(+);cell migration(+);cell invasion(+);chemosensitivity(-); PMID 31908475
